Nonprogressive
Homo sapiens, Harmonizome dataset DisGeNET Gene-Phenotype Associations

Link: https://www.disgenet.org/browser/0/1/0/C3839460
Set type: phenotype
Association: gene-phenotype associations curated from genetic association studies
Measurement: genetic association by data aggregation from genome-wide association and other genetic association studies

Genes (24):
- KRT12 (keratin 12)
- CWF19L1 (CWF19 like cell cycle control factor 1)
- RYR1 (ryanodine receptor 1)
- MRPS2 (mitochondrial ribosomal protein S2)
- CHRNE (cholinergic receptor nicotinic epsilon subunit)
- ILDR1 (immunoglobulin like domain containing receptor 1)
- CLDN14 (claudin 14)
- TUBB6 (tubulin beta 6 class V)
- HOXB1 (homeobox B1)
- SCN8A (sodium voltage-gated channel alpha subunit 8)
- COL4A3 (collagen type IV alpha 3 chain)
- TRPV4 (transient receptor potential cation channel subfamily V member 4)
- PDE10A (phosphodiesterase 10A)
- PMPCA (peptidase, mitochondrial processing subunit alpha)
- ATN1 (atrophin 1)
- SAMD12 (sterile alpha motif domain containing 12)
- VLDLR (very low density lipoprotein receptor)
- ATP2B3 (ATPase plasma membrane Ca2+ transporting 3)
- KRT3 (keratin 3)
- ADRA2B (adrenoceptor alpha 2B)
- COL4A4 (collagen type IV alpha 4 chain)
- ATG5 (autophagy related 5)
- SELENON (selenoprotein N)
- GFPT1 (glutamine--fructose-6-phosphate transaminase 1)
